Organism: Danio rerio
Source: FishEnrichr library GO Biological Process 2018
Set type: genes annotated to a Gene Ontology biological process

Genes (13):
aurkb ccnd1 chmp4bb e2f7 e2f8 fbxo43 fbxo5 hsp90ab1 mcl1a mcl1b mdm2 msh6 wnt4b

Gene list: negative regulation of cell cycle process (GO:0010948)
